adenohypophysis morphogenesis
Mus musculus, Gene Ontology annotations

The process in which the anatomical structures of the adenohypophysis are generated and organized. The adenohypophysis is the anterior part of the pituitary. It secretes a variety of hormones and its function is regulated by the hypothalamus.

Identifier: GO:0048855
Synonyms: adenophysis morphogenesis; anterior pituitary gland morphogenesis; anterior pituitary morphogenesis
Parent terms: is a anatomical structure morphogenesis; part of adenohypophysis development; part of hypophysis morphogenesis
Aspect: biological process
Evidence codes: IMP mutant phenotype

Genes annotated directly (1):
- Duox2 (dual oxidase 2): acts upstream of or within, IMP PMID:17440044
